# GOBP_VACUOLAR_TRANSPORT

Organism: Homo sapiens
Source: MSigDB 2026.2.Hs, GO biological process

vacuolar transport

Members (170):
ADRB2, AKTIP, ALDH7A1, ALS2, ANKFY1, AP1G1, AP1M1, AP1M2, AP2M1, AP3D1, AP3M1, AP3M2, AP3S1, AP3S2, AP4M1, ARL8A, ARL8B, ARSB, ATG14, ATP13A2, ATP6V0D1, ATP6V0D2, BECN1, BECN2, BIN1,
C9orf72, CCDC91, CCZ1, CCZ1B, CHMP1A, CHMP1B, CHMP2A, CHMP2B, CHMP3, CHMP4A, CHMP4B, CHMP4BP1, CHMP4C, CHMP5, CHMP6, CHMP7, CLEC16A, CLN3, CLU, DCTN1, DENND3, DTX3L, EHD3, EPG5, FHIP1B,
GAK, GCC2, GGA3, GNPTAB, GNPTG, GPRASP1, GRAMD1B, GRN, HGS, HGSNAT, HMGXB4, HOOK1, HOOK2, HOOK3, HSPA1A, HSPA8, IGF2R, IRGM, KIF13A, LAMP1, LAMP2, LAPTM5, LRP1, LRRK2, LYSET,
LYST, M6PR, MFSD1, MGRN1, MON1A, MON1B, MON2, MTM1, MVB12A, MVB12B, NAGPA, NBR1, NCOA4, NDFIP1, NDFIP2, NEDD4, NPC1, NPC2, OSBPL1A, PCSK9, PIK3C3, PIK3R4, PINK1, PLEKHF1, PLEKHF2,
PLEKHM1, PRKN, PSAP, PTPN23, RAB12, RAB7A, RAB7B, RBSN, RHOB, RILP, RUFY4, SCARB2, SCYL2, SLC17A9, SLC30A2, SLC30A3, SLC30A4, SLC45A1, SMURF1, SNAPIN, SNF8, SNX16, SNX27, SNX32, SORL1,
SORT1, SPTBN5, SQSTM1, STAM, STAM2, STBD1, STX11, TGFBRAP1, TMEM106B, TPCN2, TRAK1, TRAK2, TSG101, UBAP1, UBXN6, USE1, VAMP7, VCP, VIPAS39, VPS11, VPS16, VPS18, VPS25, VPS28, VPS33A,
VPS35, VPS36, VPS37A, VPS37B, VPS37C, VPS37D, VPS39, VPS41, VPS4A, VPS4B, VPS51, VPS52, VPS53, VPS54, VPS8, VTA1, VTI1A, VTI1B, WASH3P, ZFYVE16

Exact source: GO:0007034
